Drugs and their targets in the Therapeutic Target Database (DSigDB)
Organism: Homo sapiens

N-(1,3,4-Thiadiazol-2-yl)benzamide: inhibitor of ALOX5
Opc 21268: antagonist of AVPR1A; inhibitor of ALOX5
N-(1,3-Thiazol-2-yl)benzamide: inhibitor of ALOX5
2-phenyl-N-(1,3,4-thiadiazol-2-yl)acetamide: inhibitor of ALOX5
CHEMBL310584: inhibitor of ALOX5
AGN-PC-0BEOT6: inhibitor of ALOX5
Masoprocol: inhibitor of ALOX5; drug s of ALOX5
Ibuproxam: inhibitor of ALOX5
(-)-zileuton: inhibitor of ALOX5
CHEMBL211740: inhibitor of ALOX5
Fordine: inhibitor of ALOX5, ACHE, AMY2A
CHEMBL85599: inhibitor of ALOX5, F10
CHEMBL330227: inhibitor of ALOX5, PTGS1
CHEMBL89828: inhibitor of ALOX5, PTGS1
Honokiol: inhibitor of ALOX5, PTGS1
CHEMBL555297: inhibitor of ALOX5, PTGS1
Tebufelone: inhibitor of ALOX5, PTGS1
4-O-Methylhonokiol: inhibitor of ALOX5, PTGS1
Naphthazarin: inhibitor of ALOX5, TXNRD1
AGN-PC-0BEOQJ: inhibitor of ALOX5AP; drug s of ALOX5AP
Veliflapon: inhibitor of ALOX5AP; drug s of ALOX5AP
GEPIRONE HYDROCHLORIDE: activator of SIRT1; drug s of SIRT1, ALOX5AP; inhibitor of ALOX5AP
CHEMBL314337: inhibitor of ALOX5AP
AGN-PC-0BEOQI: inhibitor of ALOX5AP; drug s of ALOX5AP
3-[3-butylsulfanyl-1-[(4-chlorophenyl)methyl]-5-propan-2-ylindol-2-yl]-2,2-dimethylpropanoic acid: inhibitor of ALOX5AP, PTGS2, ALOX5
levamisole: inhibitor of ALPL; drug s of ALPL
AC1L9JAL: inhibitor of AMD1
NSC32946: inhibitor of AMD1
MITOGUAZONE: inhibitor of AMD1
TROMETHAMINE: inhibitor of AMD1
SureCN952928: inhibitor of AMD1
CHEMBL473336: inhibitor of AMD1
SureCN955366: inhibitor of AMD1
AC1O6FAJ: inhibitor of AMD1
Rauwolscine: inhibitor of AMD1
putrescine: inhibitor of AMD1, ODC1
MHZPA: inhibitor of AMD1, ST3GAL5
AGN-PC-0LP2EC: inhibitor of AMY2A
5-HYDROXYMETHYL-CHONDURITOL: inhibitor of AMY2A
4,6-DIDEOXY-4-AMINO-ALPHA-D-GLUCOSE: inhibitor of AMY2A
